serotonin hypersensitive
Caenorhabditis elegans, WormBase phenotype annotations

Animals respond to serotonin at a lower concentration or a shorter exposure compared to control animals.

Identifier: WBPhenotype:0000023
Parent terms: is a drug hypersensitive; is a chemical hypersensitive
Child terms with annotated genes: egg laying serotonin hypersensitive (6); male tail curling serotonin hypersensitive (2); locomotion rate serotonin hypersensitive (2)

Genes whose perturbation gives this phenotype (6):
- unc-36 (Voltage-dependent calcium channel unc-36): (allele) WB:WBVar00143063; (allele) WB:WBVar00143195
- unc-2 (Voltage-dependent calcium channel type A subunit alpha-1): (allele) WB:WBVar00089208; (allele) WB:WBVar00142938
- aak-2 (5'-AMP-activated protein kinase catalytic subunit alpha-2): (allele) WBPaper00045372
- egl-4 (cGMP-dependent protein kinase;cGMP-dependent protein kinase egl-4): (allele) WBPaper00056790
- mod-5 (Transporter): (allele) WBPaper00056790
- egli-1 (Transmembrane protein 41 homolog): (allele) WBPaper00058949

Further genes annotated to more specific terms (9):
- unc-10 (Rab-3-interacting molecule unc-10)
- mod-1 (Serotonin-gated chloride channel mod-1)
- unc-8 (Degenerin unc-8)
- tax-6 (Serine/threonine-protein phosphatase 2B catalytic subunit)
- T19A6.1 (PQ-loop repeat-containing protein 1)
- ser-3 (G-protein coupled receptors family 1 profile domain-containing protein)
- mab-17
- ser-5 (G-protein coupled receptors family 1 profile domain-containing protein)
- ser-4 (G-protein coupled receptors family 1 profile domain-containing protein)
